Transcription factor: LHX5 (LIM homeobox 5)
Species: Homo sapiens
Database: ChEA3 tissue library, upper GI
Content: genes co-expressed with the factor in samples of this tissue

Co-expressed genes (300):
GRAP2 ZNRF2P1 GPX1P2 AFG3L2P1 RPL23AP12 GS1-541M1.2 RP11-293G6__B.8 RPS3AP33 CST8 AC018463.4 PP2D1 AC062022.1 RFPL2 HSP90AB6P LRRC66 RP11-309P22.1 CTD-2301A4.3 RASGEF1C AC092610.12 AC254952.1 AC243734.1 HDAC1P2 RPL35P4 GLT1D1 CARMIL2
DPH2 C2CD4C LRRIQ3 SNX29P1 PPP1R26 FLT3 NCDN WDR72 CCT5P1 SRP72P2 RPL5P15 MSTO1 CATSPER1 SRRM5 LRSAM1 BRINP1 NR2E1 PTGES VSTM5 RP11-571M6.15 RP11-819M15.2 RHEBL1 PTP4A2P1 CNNM4 KCNAB2
SH2D2A TRIM60P19 BCRP3 FAM228A SOX15 SETD1A TENM2 AL109923.1 CTU1 COCH RP11-458I7.1 SYCE1L KLHDC8A YWHAG PRSS57 PRNP KRT8P13 ARHGDIA PDZRN4 NRG1 CCT5 HDGF VAX2 HOXD11 POTEF
NSUN2 CACNG4 ZMPSTE24 YBX1P2 RP11-58K22.2 GJA3 AL021546.6 BTG4 PIPOX C2orf42 NEK2P4 CRY1 NCAPD2P1 TEX19 TLX1 RP11-146E13.5 HMX1 DEDD2 CS SSU72L5 VOPP1 YWHAQ ANXA2P1 RP11-989E6.13 SLC9A3P2
SSTR5 RP11-767N6.2 RGS6 SSU72L2 PAX7 IQCJ-SCHIP1 RPP25 KRT8P14 EGFR XRCC6P2 YWHAZP2 PSPHP1 CCT5P2 OR5BH1P KRT9 COL17A1 ALX4 SCD CHCHD2P8 KRT8P50 TSSK6 YBX1 EIF4H OR10AE1P RP11-630I5.1
ULBP3 GAPDHP69 RPL7AP58 STRAP FBXO41 C1QL4 HOXC10 RP5-961K14.1 CDH3 RBPJL KRT8P49 TNNT1 GNG3 HOXD13 RP11-262H14.5 LHB SUMF2 HNRNPA3P12 CCT6A DUSP5P1 RP11-61N20.3 UBQLN4P1 RCC2P8 RP11-244F12.1 CLC
VAV2 KLK14 SLC25A5P5 LHX3 HNRNPA1P26 NECAB2 HOXD12 RP11-5P18.10 ALG1L6P FIBCD1 MYBL2 EIF5A FTLP18 P2RX5 GARIN5A SRP9P1 AP2M1 TIGD3 PRG2 GOT2 ELL2P1 CHCHD2 AC000111.4 CCT8 ACTBP1
ABHD17AP4 FSCN1 GEMIN8P4 AC008592.3 KRT18P65 PFN1 GNGT1 POLD2P1 TARDBPP2 GAPDHP29 PKM HSPE1P3 EEF1A1P16 CD276 SNRPFP1 OR4C10P PPIAP9 ARTN ZNF835 CAV1 IDH1 RP11-540B6.2 INHA GAPDHP65 RP11-500M8.7
KRT18P28 MTX1LP PTF1A SPANXC GTF3AP2 RP11-397E7.4 RAET1K CRYBB2 SCDP1 RP11-366M4.14 G6PD PSMC1P9 ARL5AP3 RP11-18B3.3 PARVB ADRA1B FOXM1 EEF1A1P26 RPL15P1 BSPH1 AGRP SLC7A5 HOXC13 CELSR3 DAMA-236L13.20
CASP9 NUDT13 HNRNPA3P10 NKX1-2 KPNA2 RPSAP76 OR5B15P YWHAZP4 CDC25B PSME2P2 RP11-534I8.1 XRCC6P5 RP4-641G12.4 HNRNPA1P19 RPL12P29 KRT8P18 AC018641.7 FAM53A PTP4A1P2 RP11-345I18.6 RP11-216L13.17 RANP6 HOXC9 RANP1 PADI3
RP11-603B24.2 RPSAP3 DRC5 EMX1 PLK1 HSPD1P5 CRYBA2 MYOF GAPDHP38 XXBAC-BPG13B8.11 ASS1 PSPH TOMM34 TVP23C-CDRT4 SPANXA1 SPANXA2 AC016561.1 GALNT14 ANXA2P3 MT-ND5 DDX1 KRT8P32 OR6S1 KRT8P48 CHCHD2P2
ITGA6 ISG15 B4GALT5 RP11-848P1.7 AHCY EIF4A1P7 RP3-323B6.1 AC078899.1 LDHA HK2P1 PRPS1P2 KCNK15 SETP14 GAPDHP58 RANGAP1 LCE1E RP11-447H19.1 HMGA1P1 ANKRD63 HTR6 ACTBP2 EIF5AP4 PKMP5 EIF4A1P1 KCNJ5-AS1
